Set: Postmenopausal Endometrium
Species: Homo sapiens
Database: Harmonizome dataset DisGeNET Gene-Disease Associations
Link: https://www.disgenet.org/browser/0/1/0/C2112532
Set type: disease
Association: gene-disease associations curated from genetic association studies
Measurement: genetic association by data aggregation from genome-wide association and other genetic association studies

Genes (15):
- ESR2 (estrogen receptor 2)
- EMX2 (empty spiracles homeobox 2)
- ERBB2 (erb-b2 receptor tyrosine kinase 2)
- IGF1 (insulin like growth factor 1)
- TIMP1 (TIMP metallopeptidase inhibitor 1)
- HBEGF (heparin binding EGF like growth factor)
- BCL2 (BCL2 apoptosis regulator)
- ACSL5 (acyl-CoA synthetase long chain family member 5)
- MMP9 (matrix metallopeptidase 9)
- ERBB4 (erb-b2 receptor tyrosine kinase 4)
- TGFA (transforming growth factor alpha)
- ERVW-1 (endogenous retrovirus group W member 1, envelope)
- AGR2 (anterior gradient 2, protein disulphide isomerase family member)
- EGFR (epidermal growth factor receptor)
- SCUBE2 (signal peptide, CUB domain and EGF like domain containing 2)
